Organism: Homo sapiens
Source: miEAA, NPInter mature

microRNAs (32):
hsa-miR-2052, hsa-miR-1226-3p, hsa-miR-3142, hsa-miR-4302, hsa-miR-488-3p, hsa-miR-20b-3p, hsa-miR-1248, hsa-miR-3182, hsa-miR-3137, hsa-miR-4301, hsa-miR-150-3p, hsa-miR-532-3p, hsa-miR-514b-3p, hsa-miR-188-3p, hsa-miR-1260b, hsa-miR-452-3p, hsa-miR-1911-3p, hsa-miR-4286, hsa-miR-1237-3p, hsa-miR-617, hsa-miR-494-3p, hsa-miR-761, hsa-miR-205-3p, hsa-miR-711, hsa-miR-99a-3p,
hsa-miR-544b, hsa-miR-99b-3p, hsa-miR-1267, hsa-miR-214-3p, hsa-miR-1260a, hsa-miR-2115-3p, hsa-miR-1207-3p

microRNA set: CYBB
